cyanide biosynthetic process
Arabidopsis thaliana, Gene Ontology annotations

The chemical reactions and pathways resulting in the formation of cyanide, NC-, the anion of hydrocyanic acid. Cyanide is a potent inhibitor of respiration.

Identifier: GO:0046202
Synonyms: cyanide anabolism; cyanide biosynthesis; cyanide formation; cyanide synthesis
Parent terms: is a biosynthetic process; is a cyanide metabolic process
Aspect: biological process
Evidence codes: TAS traceable author statement

Genes annotated directly (1):
- AT1G73050 (Glucose-methanol-choline (GMC) oxidoreductase family protein): acts upstream of or within, TAS PMID:9414550
